Organism: Mus musculus
Source: MSigDB 2026.2.Mm, GO biological process

Members (5):
Lilrb4a, Ddrgk1, Il2, Il10, Xbp1

Gene list: GOBP_REGULATION_OF_PLASMA_CELL_DIFFERENTIATION
regulation of plasma cell differentiation
Exact source: GO:1900098
